Organism: Homo sapiens
Source: Enrichr library GeDiPNet 2023
Set type: genes associated with a disease
Resource: http://gedipnet.bicnirrh.res.in/

Genes (1096):
RPE65, C1QTNF6, ENPP1, TPCN2, MCC, RAB3GAP1, TERT, PNPLA2, CUBN, MIR1226, BCL2, KIAA1549, KIF11, SIRPG, OPA1, EDNRA, PROX1-AS1, GSTM1, SMAD3, POLG2, TWNK, LINC01250, PAX6, TAP1, DCAF17,
SCTR, GIPR, SFRP4, CORIN, NEK2, MIR3173, UBE2Z, LHX1, BEST1, CDKN2B, CNKSR2, PIP5K1B, GABRA4, MT-TL1, OSBPL7, NUS1, HGSNAT, RP9, MT-TV, EDNRB, BRCA2, DKC1, ERBB3, THBS2, USP48,
PRSS1, ANKFY1, DHDDS, LY6G5B, GNB3, DNM1L, HBB, HBA1, MC4R, TP53INP1, MED23, RPSAP52, GPR35, MECP2, MT-TE, ITGA1, MIR532, IER3IP1, MIR204, LY6G5C, MIR1307, SLC30A3, CASP8, DNAJC21, RBM19,
ARMC5, PITPNM2, TNFRSF1A, SLC19A2, IKZF1, NDP, ABHD16A, LY6G6D, CP, TERC, NPRL3, MT-TQ, THADA, KIF5B, MAPK8IP1, HLA-DMB, TNF, MIR432, VPS26A, GPR101, CYBB, HPN, PPIL6, NEUROD1, LPA,
PARN, SOD2, CCND2-AS1, MIR222, MT-CO2, ITLN1, AP3S2, MT-ATP6, HLA-DQA1, MAP2K7, MIR6803, GP2, UBE2Q2, PEX1, REEP6, PELO, INS, PAX5, MIR141, XRCC4, MT-TW, CELSR1, CTRC, ZFP57, ADCY7,
KLHL7, HCG18, MIR423, PSORS1C1, PPT2, TTLL8, CLIP2, DARS2, MIR8061, AMACR, NFKBIL1, GLP2R, SFTA2, IKZF4, PRRT1, NDUFS1, TMEM18, VARS2, PCNT, PRKAR1A, CASP3, CD81, TREX1, RGS7, MAML3,
MUC21, RETN, MIR4482, NDUFS7, TMEFF2, IFNG, SREBF1, TNFRSF1B, KL, MT-CYB, DARS1, CDKN2B-AS1, ATM, POLD1, SLC16A13, MIR1908, SLCO4C1, KLF14, TBL2, MAFA, NKX2-2, SNX7, SLC11A1, SLC2A1, SLC26A9,
HNF4A, SLC2A2, ICAM1, EHMT2, LTA, HPX, LMNA, ZSCAN20, RFC2, HECTD4, GABBR1, ATP2B1, HCG9, SMAD5, POU5F1, NDUFAF2, FAF1, HSD11B2, NDUFAF3, NDUFAF4, THSD4, MIR5094, GJA1, ADAMTS9-AS2, CD69,
PIK3R1, HHEX, IL10, MIR409, MIR487B, FSCN3, SNAP25, DUSP9, PPP1R18, NRXN3, MIR1296, PNPLA6, TTLL6, SDHAF4, CASR, CFAP418, CCDC149, PDILT, IAPP, LST1, MIR6741, ALK, TINF2, UCP2, XYLT1,
ID1, CDKN2A, MINDY1, BAZ1B, NDUFS6, TLR1, NFKB1, TNKS2, AGBL5, MIR4435-2HG, VSNL1, GCKR, ZZEF1, ZNF513, TNFSF15, NKD1, SLC44A4, NTRK3, GTF2IRD1, ABCB10, SSR1, ETS1, CAMK1D, MIR335, TRDN,
SHBG, MTSS1, MKKS, LINC02829, BEST3, GPANK1, USP8, PINX1, PDE6G, NRXN1, APOM, GCGR, SGCG, MSH3, NFATC1, PRC1-AS1, AQP4-AS1, ATXN2, GABRG3, RBPJ, JAZF1, OSBPL3, RGS13, CTC1, CCR5,
HLA-DQB2, RNASEH2C, HLA-L, MIR144, EPC2, GSDMB, BAG6, DOCK4, CAPN10, MIR215, PIM3, BCL2L1, CHCHD6, UBR1, ASCL2, NR2E3, LINC00844, C17orf58, HLA-DOB, USB1, ZNF34, MIR1306, NOTCH4, NKX6-1, GDAP1L1,
C5orf67, HNF4A-AS1, MTNR1B, AFF3, RNLS, MIR1301, SLC39A8, TTPA, PRSS2, MIR203A, PDSS2, KCNQ3, PABPC4, RAB5B, LINC00824, LINC02649, CPEB3, CNBP, GPR158, MIR885, CFB, ADIPOQ, HPSE2, NHP2, IGF2,
HCG17, RLBP1, FLT1, TFAP2B, IL6, EHMT2-AS1, IL17REL, LRRK2, HCP5, MGLL, ZFHX3, LRP6, NR1I2, EDA, LINC02245, UBASH3A, CYP21A2, MLX, PDX1, PLEKHA1, SLC30A8, RNF5, NDUFA1, PMM2, HORMAD2,
PSMB8, TSPAN3, ANKRD55, FOS, PTPN1, RAMP2, KSR2, OAS1, CAMTA1, STUB1, TBC1D4, MOK, RHO, TTC8, MTMR3, SUGP1, RAI1, HPN-AS1, ATG16L1, MIR142, MIR200A, DAB2, PON1, HMGA2-AS1, KAZN,
PEPD, MT-TK, KIF1A, ABCB9, RFLNA, LINC00993, PNPLA3, HK1, TAP2, EGFR, OSER1-DT, CTBP1-DT, PTGFR, FN1, BNC2, SAG, TCF7L2, APPL1, MIR1228, PLCG1, HMGA2, CBS, HAMP, RPGR, HMG20A,
RELN, WRN, ZIC1, SCAANT1, BTN2A3P, CISD2, GUCA1B, GATD3, FSCN2, MT-ND5, SCD5, GJB3, CTTNBP2, ATP2A2, CLN8, PSMB8-AS1, SEMA5B, ARHGEF18, KCNQ1OT1, PGM1, CEL, TM6SF2, MIR126, MIR628, MAK,
NOS1, ROM1, CA4, RBP3, LEMD3, ABCC8, PPP1R3A, HLA-A, NUBPL, PAM, HSPA1L, CNGA1, HIVEP2, MCM6, PRRC2A, AGPAT2, MAGI3, HNF1A, PTGFRN, CHUK, BCL2L11, RASGRP1, THSD7B, EIF2AK3, CYP1A2,
WDR72, DAG1, IGF2BP2, IFT88, CCDC28B, CPED1, PRKCB, GATA3, GAB3, RAC1, UVSSA, ZBTB20, PTPN22, LINC01426, MICB, TAX1BP3, KIF9, NRL, NSG1, PBX4, SND1, SNRNP200, PTGS2, CYBA, SIK3,
ADGRL3, PSMD6, GRHL1, NDUFB10, ATP8B2, LINC02576, LMNB2, TIMP1, GNAS, DDX39B, PSTPIP1, GJB4, NUP210, BLTP1, WFS1, LINC02030, UBAP2, C9, TTC39C, NOS3, LINC02010, AIP, POC5, MLXIPL, ANK1,
ZFAND3, CAT, HNF1A-AS1, AGMO, IMPDH1, ASCC2, CAV1, MAGI2, FBXL7, TUB, HMGA1, AHI1-DT, SRBD1, PLAGL1, HLA-B, MERTK, MT-ND2, RNASEH2B, CAVIN1, RREB1, EFL1, SUMO4, CFAP77, HLA-DQB1, MACF1,
MT-TH, MT-ND6, DHX38, SINHCAF, MIR130B, NDUFAF1, LIMK1, ADCY5, GATAD2A, USP8P1, MT-ND4, PEX5L, MT2A, MPHOSPH9, MMP14, KCTD1, LURAP1L, TH, CLEC2D, TAB2, SLC1A2, LINC01122, SPPL3, PALB2, ZFYVE26,
LRP1B, IRS1, CDKAL1, MIR7704, HMOX1, PALD1, BMP2, MIR1260B, SNHG32, KCNJ11, RTN4RL1, CD226, IL13RA1, FOXP1, ASB3, GPSM1, CHMP4B, PEX6, C3, PPT2-EGFL8, ACSL1, INS-IGF2, IGF2-AS, FCHSD2, BHMT,
ALDH1A2, PRPF31, C2CD4B, ANKRD30A, LRP12, SMIM43, BACH2, PROM1, PTPN23, PRPF3, CSNK2B, TCF4, LRAT, NDUFA11, ERAP2, ELMO2, NCF1, INTS8, CAMK2G, RBMS1, C1GALT1, TGFBR3, PTF1A, ATP2A3, LINC01339,
LY6G6C, MT-ND3, FTO, NOS2, MIR98, PEX10, LY6G6E, MT-TF, SGF29, GATM, LIPE, H3C12, BICC1, FKRP, PALLD, USH2A, ALPK1, PLCB3, NFAT5, KDSR, TRIM31, EFR3B, MMP2, OR12D3, HFE,
ARHGAP15, TTC7A, FAM161A, ZC3HC1, EYS, PRPF8, COL11A2P1, LINC01010, SH2B3, ABO, BTNL2, PLIN1, RGR, BCAS3, HLA-DMA, MBNL1, SBDS, ARG1, EXOC6, MAPK14, ADARB1, HLA-DRB5, ADAR, YKT6, YTHDC2,
PDE6B, FUT2, IDH3A, SOD1, KIZ, MIR377, TSBP1, INPPL1, C6orf47, ZNF408, ARL9, MAT1A, FOXP3, PTPN2, LIPC-AS1, PRKCQ, JADE2, ZNF257, MIR375, PCNX2, DNAJC3, LMCD1-AS1, MIR140, AOC3, SUMO2P17,
PPP2R2C, ATF3, MT-TS2, C1orf141, TSPAN8, RP1, ADGRL2, ANKH, ST6GAL1, GPR55, GLP1R, GPD2, AKTIP, PRPH2, GRB14, NOTCH2, LINC01344, POLR1H, MAEA, SORBS1, PCSK6, NDUFB3, ADRB1, SLC16A11, BLK,
LPL, CRX, TNFAIP6, FNBP1, PDE6A, MIR127, MNX1, FADS1, PSMB9, ZPR1, WHR1, IL2RA, CTLA4, GATA4, BBS1, OR2B2, KCNK16, CRB1, IFT140, MIR92B, MIR17HG, LINC02694, HORMAD2-AS1, HLA-DRB9, RELA,
TNXB, STAT1, ARL6, CTBP1, KCNU1, IMPG2, CMIP, GCG, SPATA7, GCK, FRY, SPHKAP, KCNQ1, ZFP36L1, BRCA1, IL23R, CLN3, MPIG6B, MSH5, SFI1, RTEL1, ATXN1, MIR192, RP2, BRAF,
PRRX1, SPINK1, MIR195, CLRN1, GLRX5, HLA-DQA2, RDH12, AUTS2, SKIC2, POMC, MSH5-SAPCD1, SARS2, FOXP2, NR1I3, FAM234A, AGER, MUCL3, CARD9, EDN1, NECTIN2, MRPS35, SEMA4A, PTH1R, CASP12, RNF6,
PABPC4-AS1, NLGN1, ATP6V1G2-DDX39B, KLF11, PRC1, BBS2, CPT1A, COBLL1, SRP54, DDIT3, ACOXL, PKN2-AS1, BSCL2, PPARGC1A, IL20, NUDT6, POLG, IRS2, MIR221, INSR, MIR2116, PLCD1, MIR30A, ITPK1, PAX4,
CYP19A1, TYK2, IFIH1, FGF14, ST3GAL3, SGCD, IL19, CYB5D2, MIR4516, LINC00243, H2BC15, SLC2A4, MIR27A, AR, HLA-DRA, MIR214, SLC34A1, FAS, SLC9B2, CDH23, CLMB, DNAH2, MIR181C, FOXC2, HLA-DPB1,
P2RX5-TAX1BP3, MIR125B1, PURG, TPRKB, LAMA1, CHRM2, GATA6, USP3, POLK, TRPM1, MT-CO3, MICA, PRPF4, CLCNKB, PRIM2, AIRE, CNGB1, C2CD4A, AIFM1, MIR151A, ETS1-AS1, DGKB, LRMDA, AHI1, BCL9,
ABCF1, TIMMDC1, ZSWIM3, ALDH7A1, PPARG, ECE1, MIR339, DEPDC5, MIR205, SCGN, TOPORS, HS6ST1, PRKAG2, NDUFAF6, CNTLN, STARD9, NTRK2, LIPC, CCND2, MT-TC, STX8, HLA-DRB1, C2, FLOT1, SAMHD1,
GPX1, SAMM50, ITPR3, RMI2, MIR10B, SLC29A3, HJV, NDUFS3, GRK5, HLA-DPA1, SLC12A3, RFX6, TXNL4B, TCF19, CELSR2, RPS26, EDA2R, NDUFB11, DLEU7, CTNNB1, BLM, SIRPG-AS1, DNER, MIR483, LRFN2,
TRIOBP, ZCCHC8, FXN, ITCH, PRCD, ABI3BP, LINC02357, SLC7A14, LINGO2, CARMIL1, PROX1, ST6GALNAC3, CTSH, NDUFS4, VWA7, PLEKHH2, PCSK2, MIR744, MST1, MIR33B, FGF21, RRM2B, GCC1, CERT1, POMGNT1,
TRIM26BP, MIR1249, PRKD2, HP, MIR939, CDHR1, NEUROG3, RNASEH2A, MAP3K5, UNC5D, EIF2S3, ZNF101, WRAP53, LINC01611, SLC22A2, AP4B1-AS1, OR5V1, S100A6, MRPL12, APOA5, MIR485, ARAP1, SLC25A4, OSBPL1A, GIN1,
LIG4, OASL, NAA25, NDUFV2, UBE2E2, CPA1, CAMKK2, SKAP2, SCAPER, PTPRD, EDARADD, ZBED3-AS1, CUX2, SUOX, AGPAT1, IDE, MIRLET7D, CDO1, LMO7, NSMCE2, RBPJL, NDUFS2, MT-CO1, TP53, PIEZO2,
DGKD, CDC123, AKT2, HNF1B, ATF6, ATXN2L, LINC02571, STOX1, SNHG17, ARL15, SRR, NOX4, RALY, ZHX3, ARL2BP, CFTR, GPSM3, IGF1R, ABCA4, HLA-DPA2, CEP68, TULP1, CCNQ, NDUFAF5, VPS33B,
DLEU1, PRPF6, FBN1, TSBP1-AS1, SLC16A2, ELN, FBXW7, LINC02841, CCHCR1, TGFB1, PCARE, FOXRED1, TRIM40, GLRA3, SBNO1, SLC22A3, LINC02484, CARINH, MT-ND1, SMAD4, COL1A2, LEP, SIRT1, ZMIZ1, HLA-S,
CPS1, CTRB1, ADAMTS9, CCDC92, RPGRIP1L, UMOD, IGF1, PDE11A, IL27, NOP10, TMEM126B, LEPR, ZRANB3, RNF39, ZNF775, AHR, CRP, IFT172, BCL2L15, ALMS1, PTPRN2, MT-TS1, NDUFV1, CERKL, ENPP7P10,
CNOT1, POLR3A, TEX14, IDH3B, ARL3, NDUFA6, MEG3, WSCD2, CALCOCO2, PDE4D, ATXN7, PRKACA, MAGEC3, NFATC2, RHOBTB1, GLIS3, PPARA, MAPT, CCL20, KRAS, SENP2, NDUFS8, CAMSAP2, OFD1, HYMAI,
CLEC16A, PDE8B, GTF2I, SHROOM3, MASP1, UBE3C, ARPIN-AP3S2, FADS2, EYA2, HSD17B12, STAT3, JAZF1-AS1, OGG1, MRAS, KIF9-AS1, UBE2E2-DT, APOE, TMEM163, MOG, NDUFB9, MIR1260A

Gene set: Diabetes Mellitus
